Structure: eggshell
Species: Caenorhabditis elegans
Database: Alliance of Genome Resources curated wild-type expression
Description: The shell or external calcareous covering of an egg
Identifier: WBbt:0005843
Parent terms: is a extracellular component

Genes expressed here (5):
- cpg-1 (Chondroitin proteoglycan 1): (Nematoda Life Stage, in situ reporter) PMID:22908315; (embryo Ce, expression assay) PMID:28576864
- ddo-3 (D-aspartate oxidase 3): (Nematoda Life Stage, in situ reporter) PMID:30387556
- srp-2 (Serpin domain-containing protein): (Nematoda Life Stage, in situ reporter) PMID:14739286
- cpg-2 (Chondroitin proteoglycan-2): (Nematoda Life Stage, in situ reporter) PMID:22908315
- cpl-1 (Cathepsin L-like): (Nematoda Life Stage, in situ reporter) PMID:11707440; (Nematoda Life Stage, immunohistochemistry) PMID:11707440
